# regulation of establishment or maintenance of cell polarity

Organism: Xenopus tropicalis
Source: Gene Ontology annotations
Aspect: biological process
Evidence codes: IBA biological aspect of ancestor

Any process that modulates the frequency, rate or extent of the specification, formation or maintenance of anisotropic intracellular organization or cell growth patterns.

Genes annotated directly (2):
- llgl2 (LLGL2, scribble cell polarity complex component): involved in, IBA
- llgl1 (LLGL1, scribble cell polarity complex component): involved in, IBA

Further genes annotated to more specific terms (5):
- krit1 (KRIT1, ankyrin repeat containing)
- ankfn1l (ankyrin repeat and fibronectin type III domain containing 1 like)
- dock8 (dedicator of cytokinesis 8)
- ankfn1 (ankyrin repeat and fibronectin type III domain containing 1)
- plekhg3 (pleckstrin homology and RhoGEF domain containing G3)

Identifier: GO:0032878
Parent terms: is a regulation of cellular process
Regulates: regulates establishment or maintenance of cell polarity
Child terms with annotated genes: regulation of establishment of cell polarity (5)
